# regulation of ketone metabolic process

Organism: Homo sapiens
Source: Harmonizome dataset GO Biological Process Annotations 2025
Set type: biological process
Association: gene-biological process associations from curated gene annotations
Measurement: association by literature curation

Genes (13):
- CES1 (carboxylesterase 1)
- NR1H4 (nuclear receptor subfamily 1 group H member 4)
- SIRT5 (sirtuin 5)
- NCOR2 (nuclear receptor corepressor 2)
- PPARA (peroxisome proliferator activated receptor alpha)
- CAV1 (caveolin 1)
- PDK2 (pyruvate dehydrogenase kinase 2)
- CYP7A1 (cytochrome P450 family 7 subfamily A member 1)
- SIRT1 (sirtuin 1)
- PRKAG2 (protein kinase AMP-activated non-catalytic subunit gamma 2)
- PANK2 (pantothenate kinase 2)
- PDK4 (pyruvate dehydrogenase kinase 4)
- FGFR4 (fibroblast growth factor receptor 4)

Link: http://amigo.geneontology.org/amigo/term/GO:0010565
